GOBP_MITOCHONDRIAL_DEPOLARIZATION
Homo sapiens, MSigDB 2026.2.Hs, GO biological process

mitochondrial depolarization

Exact source: GO:0051882

Members (19):
- ABCD1 (ATP binding cassette subfamily D member 1)
- ABL1 (ABL proto-oncogene 1, non-receptor tyrosine kinase)
- ADCY10 (adenylate cyclase 10)
- ALB (albumin)
- ATP5IF1 (ATP synthase inhibitory factor subunit 1)
- BCL2 (BCL2 apoptosis regulator)
- BOK (BCL2 family apoptosis regulator BOK)
- CDKN2A (cyclin dependent kinase inhibitor 2A)
- DCN (decorin)
- FZD9 (frizzled class receptor 9)
- GOT1 (glutamic-oxaloacetic transaminase 1)
- IFI6 (interferon alpha inducible protein 6)
- KDR (kinase insert domain receptor)
- LRRK2 (leucine rich repeat kinase 2)
- MLLT11 (MLLT11 transcription factor 7 cofactor)
- MYOC (myocilin)
- PARP1 (poly(ADP-ribose) polymerase 1)
- SRC (SRC proto-oncogene, non-receptor tyrosine kinase)
- TSPO (translocator protein)
